# Snd1 (staphylococcal nuclease and tudor domain containing 1)

Organism: Mus musculus
Source: TFLink, small- and large-scale evidence

Targets (1):
E2f1
